Erythrokeratodermia Variabilis, Autosomal Recessive
Rattus norvegicus, Rat Genome Database disease ontology annotations

Identifier: DOID:9002062
Parent terms: is a erythrokeratodermia variabilis
Evidence codes: ISO sequence orthology

Genes annotated directly (1):
- Gjb3 (gap junction protein, beta 3): ISO PMID:12019212; ISO PMID:21564177
